Transcription factor: Lmo2 (LIM domain only 2) (part 2 of 2)
Species: Mus musculus
Database: TFLink, small- and large-scale evidence

Targets, continued:
Mmp16, Mmp21, Mmp9, Mms19, Mms22l, Mns1, Moap1, Mob1a, Mob1b, Mob3b, Mob4, Mobp, Mocs1, Mog, Morc4, Morn1, Morn5, Mospd3, Mov10, Mov10l1, Mphosph9, Mpnd, Mpo, Mpp2, Mpp3,
Mpp4, Mppe1, Mpped1, Mpped2, Mprip, Mpv17, Mpv17l, Mpv17l2, Mpz, Mpzl2, Mpzl3, Mr1, Mrc1, Mrc2, Mrm1, Mrm2, Mroh1, Mroh4, Mroh5, Mroh7, Mroh8, Mrpl1, Mrpl11, Mrpl12, Mrpl14,
Mrpl15, Mrpl18, Mrpl22, Mrpl23, Mrpl27, Mrpl28, Mrpl32, Mrpl38, Mrpl4, Mrpl46, Mrpl47, Mrpl49, Mrpl51, Mrpl52, Mrpl53, Mrps11, Mrps14, Mrps16, Mrps18c, Mrps21, Mrps23, Mrps24, Mrps27, Mrps31, Mrps33,
Mrps7, Mrrf, Mrtfb, Msantd1, Msh5, Msh6, Msi2, Msl3, Msmo1, Msto1, Msx3, Mta3, Mtch2, Mtcl1, Mtcl2, Mtcl3, Mtdh, Mterf4, Mtf1, Mtf2, Mtfr1, Mtfr1l, Mthfd2l, Mthfsd, Mtmr12,
Mtmr3, Mtmr4, Mtnap1, Mtnd1, Mtnd2, Mtnd5, Mtrex, Mtrf1l, Mttp, Mtus1, Mtus2, Mtx1, Muc13, Muc3a, Muc5b, Mucl3, Mug1, Mus81, Mvb12b, Mvk, Mx2, Mxd1, Mxd3, Mxra8, Myb,
Mybbp1a, Mybl2, Myc, Mycbp, Mycbpap, Mycn, Myct1, Mydgf, Myh13, Myh14, Myh3, Myh7, Myh9, Myl12b, Myl2, Myl3, Myl9, Mylk3, Mylpf, Mymk, Mymx, Myo10, Myo15b, Myo18a, Myo1c,
Myo1h, Myo7a, Myo7b, Myo9a, Myocd, Myom3, Myoz3, Myrf, Myrfl, Myt1, Mzt2, Naa20, Naa40, Naa50, Naa60, Naa80, Naaa, Nab2, Nabp2, Naca, Nacc2, Nadsyn1, Nae1, Nagk, Nagpa,
Nalf1, Nanp, Nap1l1, Nap1l4, Naprt, Nasp, Nat10, Nat9, Natd1, Nbdy, Nbea, Nbeal2, Nbl1, Nbr1, Ncam1, Ncapd2, Ncaph2, Ncbp3, Ncf1, Ncf2, Ncf4, Nck1, Nckap1, Ncoa2, Ncoa4,
Ncoa6, Ncs1, Ndor1, Ndrg1, Ndrg2, Ndrg3, Ndrg4, Ndst2, Ndufa11, Ndufa12, Ndufa13, Ndufa8, Ndufaf2, Ndufaf3, Ndufaf7, Ndufb10, Ndufb7, Ndufb8, Ndufb9, Ndufc2, Ndufs1, Ndufs2, Ndufs5, Ndufv3, Neb,
Necab3, Necap2, Nectin2, Nedd4, Nedd4l, Nedd8, Neil1, Nek6, Nek8, Nek9, Nelfcd, Nemp1, Nepn, Nes, Neu2, Neurl2, Neurl4, Neurod2, Nf2, Nfasc, Nfat5, Nfatc3, Nfe2l2, Nfia, Nfib,
Nfic, Nfil3, Nfkbid, Nfkbiz, Nfrkb, Nfs1, Nfyb, Nfyc, Ngef, Nhej1, Nherf1, Nhlrc3, Niban2, Niban3, Nicol1, Nif3l1, Nim1k, Ninl, Nipal1, Nipal3, Nipsnap3b, Nisch, Nkx2-9, Nkx3-2, Nle1,
Nlgn2, Nlk, Nlrc5, Nlrx1, Nme7, Nmnat1, Nmral1, Nmur1, Nnat, Noc4l, Noct, Nod1, Nol4, Nol4l, Nolc1, Nop14, Nop2, Nop56, Nos1ap, Nosip, Notch1, Notch3, Notch4, Notum, Npb,
Npc1, Npc2, Npdc1, Npepl1, Npepps, Npff, Nphp1, Nphp4, Nphs1, Nploc4, Npnt, Npr2, Npy2r, Nqo2, Nr1d2, Nr1h5, Nr2c1, Nr2c2, Nr2e1, Nr2f1, Nr4a1, Nr4a2, Nr4a3, Nr5a2, Nradd,
Nrarp, Nrbp1, Nrbp2, Nrdc, Nrg4, Nrip1, Nrip2, Nrip3, Nrk, Nrl, Nrxn2, Nsd1, Nsd3, Nsg1, Nsmce4a, Nsmf, Nsrp1, Nsun3, Nt5c3b, Nt5el, Ntan1, Nthl1, Ntm, Ntn5, Ntng1,
Ntng2, Ntpcr, Ntrk2, Nuak1, Nucb1, Nucb2, Nudcd3, Nudt1, Nudt13, Nudt16, Nudt16l1, Nudt2, Nudt3, Nudt6, Nup153, Nup210, Nup214, Nupr2, Nus1, Nwd1, Nxf1, Nxph3, Oaf, Oas1d, Oas1f,
Oas3, Oasl1, Oasl2, Oat, Oaz1, Obp2a, Obscn, Obsl1, Ocm, Odad1, Odad3, Odc1, Odf2, Odf2l, Oga, Ogfod2, Ogfr, Ogfrl1, Ogg1, Oit3, Olfml3, Oma1, Omp, Ooep, Opalin,
Oplah, Opn1mw, Opn1sw, Oprd1, Oprl1, Optc, Optn, Or10q3, Or11h6, Or13a21, Or13a27, Or13j1, Or1ab2, Or1e29, Or1j13, Or2at4, Or2l5, Or2r11, Or2z2, Or3a1d, Or4a39, Or4d2, Or51q1c, Or52ab7, Or52e3,
Or52n2c, Or52s1, Or5af2, Or5h22, Or5j1, Or5t9, Or6e1, Or7d10, Or8b54, Or8c20, Or9g20, Or9q2, Or9s13, Orai1, Orai3, Orc1, Orc4, Ormdl2, Osbp2, Osbpl10, Osbpl5, Osbpl8, Osbpl9, Oscp1, Oser1,
Osgep, Ost4, Ostm1, Otop2, Otud4, Otud7a, Otx1, Ovol2, Oxa1l, Oxr1, Oxsr1, P2rx2, P2rx4, P2rx7, P2ry14, Pa2g4, Pabpc1l, Pacrgl, Pacs1, Pacsin2, Padi6, Pagr1a, Paics, Pak6, Pakap,
Palb2, Pald1, Palld, Pals1, Pan3, Pank4, Paqr5, Pard3, Pard3b, Parl, Parp10, Parp11, Parp12, Parp2, Parp4, Pask, Patj, Pax2, Pax6, Paxbp1, Paxx, Pbld1, Pbld2, Pbx2, Pbx4,
Pcare, Pcbp3, Pcbp4, Pcdh1, Pcdh17, Pcdh7, Pcdhb12, Pcdhga3, Pcdhga4, Pcdhga8, Pcdhgc3, Pcdhgc4, Pcgf1, Pcgf2, Pcid2, Pcif1, Pclo, Pcmt1, Pcmtd1, Pcnx1, Pcnx2, Pcnx3, Pcolce, Pcx, Pcyox1,
Pcyt1b, Pcyt2, Pdap1, Pdcd10, Pdcd2, Pdcl, Pde10a, Pde11a, Pde1b, Pde4a, Pde4b, Pde4d, Pde4dip, Pde6a, Pde6d, Pde7a, Pde8a, Pde8b, Pdgfa, Pdgfb, Pdgfd, Pdgfra, Pdia2, Pdk2, Pdk4,
Pdlim2, Pdlim7, Pdpk1, Pdrg1, Pds5a, Pdss1, Pdss2, Pdxk, Pdxp, Pdzd2, Pdzk1, Pdzrn3, Peak1, Pear1, Pebp1, Pebp4, Pecam1, Peds1, Peg10, Peli1, Pelo, Pepd, Per1, Per2, Per3,
Pes1, Pet100, Pex10, Pex11a, Pex13, Pex16, Pex5, Pfas, Pfdn5, Pfkfb1, Pfkfb2, Pfkfb3, Pfkfb4, Pfn1, Pgap2, Pgap6, Pgbd5, Pgd, Pgk1, Pgls, Pgm1, Pgm2, Phactr2, Phactr3, Phactr4,
Phax, Phb1, Phc2, Phex, Phf14, Phf19, Phf20, Phf21a, Phf21b, Phf23, Phf6, Phf7, Phgdh, Phlda1, Phlpp2, Phospho1, Phrf1, Phtf1, Phtf2, Phxr4, Phyhipl, Pi16, Pi4k2a, Pi4ka, Pias3,
Pick1, Pid1, Piezo1, Pigb, Pigf, Pigg, Pign, Pigq, Pigu, Pigv, Pih1d2, Pik3ap1, Pik3c2a, Pik3ca, Pik3ip1, Pik3r1, Pik3r6, Pikfyve, Pimreg, Pip4k2a, Pip4p1, Pip5k1c, Pip5kl1, Pirt, Pitpnc1,
Pitpnm1, Pitpnm2, Pitx1, Pitx2, Pkd1l2, Pkhd1l1, Pkn1, Pkn2, Pkn3, Pknox2, Pkp3, Pla2g12a, Pla2g12b, Pla2g2c, Pla2g2e, Pla2g3, Pla2g4b, Pla2g5, Pla2g6, Pla2r1, Plaat3, Plagl1, Plb1, Plcb2, Plcb3,
Plcb4, Plcd3, Plce1, Plcg1, Plch1, Plch2, Plcxd1, Pld2, Pld3, Plec, Plek, Plekha1, Plekha2, Plekha4, Plekha6, Plekha7, Plekhb1, Plekhg3, Plekhg5, Plekhh2, Plekhj1, Plekhm2, Plgrkt, Plin3, Plin4,
Plin5, Plk5, Plod2, Plppr4, Pltp, Plvap, Plxna2, Plxnb1, Plxnb2, Plxnb3, Plxnd1, Pmf1, Pmfbp1, Pmm2, Pmpca, Pms2, Pnck, Pnisr, Pnkd, Pnliprp1, Pnpla7, Pnpo, Poc1a, Poc1b, Poc5,
Podn, Podnl1, Podxl, Podxl2, Pofut1, Pofut2, Pofut4, Poglut2, Pold2, Poldip2, Poldip3, Pole, Pole3, Polg, Polm, Poln, Polq, Polr1c, Polr1g, Polr1h, Polr1has, Polr2a, Polr2e, Polr2h, Polr2i,
Polr2j, Polr2k, Polr3b, Polrmt, Pom121, Pomgnt1, Pomt1, Pon2, Pop5, Popdc2, Por, Pou2af3, Pou3f3, Pou4f3, Pou5f1, Ppa2, Ppard, Ppef1, Ppef2, Ppfia1, Ppfia3, Ppfia4, Ppig, Ppil2, Ppil3,
Ppil4, Ppip5k1, Ppm1b, Ppm1d, Ppm1h, Ppm1l, Ppox, Ppp1cb, Ppp1r10, Ppp1r12b, Ppp1r12c, Ppp1r13b, Ppp1r13l, Ppp1r14a, Ppp1r14d, Ppp1r17, Ppp1r18, Ppp1r1b, Ppp1r3d, Ppp1r3e, Ppp1r42, Ppp1r7, Ppp1r9a, Ppp2ca, Ppp2r2d,
Ppp2r3d, Ppp2r5a, Ppp2r5b, Ppp2r5c, Ppp2r5d, Ppp2r5e, Ppp3ca, Ppp3cc, Ppp3r1, Ppp4c, Ppp4r1, Ppp4r3b, Ppp5c, Ppt2, Pptc7, Pram1, Prc1, Prcc, Prcd, Prcp, Prdm1, Prdm10, Prdm11, Prdm15, Prdm6,
Prdx2, Prdx5, Preb, Prelid3a, Prelp, Prex1, Primpol, Prkaa1, Prkab1, Prkacb, Prkar1a, Prkar1b, Prkcd, Prkce, Prkd3, Prkrip1, Prkx, Prm2, Prmt5, Prnd, Prodh2, Prom1, Prom2, Prop1, Prorp,
Proser1, Proser3, Prox1, Prox2, Prpf18, Prpf4, Prpf6, Prph, Prpsap1, Prr11, Prr12, Prr15, Prr33, Prrc2a, Prrc2b, Prrc2c, Prrt1b, Prrt2, Prrt3, Prrx2, Prss28, Prss33, Prss37, Prss38, Prss41,
Prss48, Prss53, Prss54, Prss56, Prtn3, Prune1, Prx, Prxl2a, Psat1, Psd2, Psd4, Psen2, Psg16, Psma2, Psmb3, Psmb9, Psmc2, Psmc3, Psmc3ip, Psmc4, Psmd1, Psmd13, Psmd3, Psmd4, Psmd5,
Psmd9, Psme3, Psme4, Psmg1, Pspc1, Ptbp1, Ptcd2, Ptch1, Ptdss2, Pten, Ptger4, Ptges2, Ptgr2, Ptgr3, Ptk2b, Ptms, Ptov1, Ptpa, Ptpn1, Ptpn11, Ptpn14, Ptpn18, Ptpn22, Ptpn23, Ptpn3,
Ptpn5, Ptpn7, Ptprb, Ptprcap, Ptprf, Ptprg, Ptprj, Ptprm, Ptprn, Ptpru, Ptrh2, Pttg1ip, Pum2, Pus10, Pus7l, Pwwp3a, Pxdn, Pxk, Pxn, Pxt1, Pxylp1, Pygm, Pygo2, Qars1, Qrich1,
Qrich2, Qsox1, Qtman, R3hcc1, R3hdm2, R3hdml, Rab11a, Rab12, Rab13, Rab15, Rab18, Rab21, Rab22a, Rab27a, Rab28, Rab2b, Rab30, Rab34, Rab37, Rab38, Rab3gap2, Rab3il1, Rab40c, Rab43, Rab5a,
Rab5b, Rab5if, Rabep2, Rabgap1l, Rabgef1, Rabl2, Rabl3, Rac2, Rack1, Rad17, Rad23a, Rad54l2, Rad9b, Radil, Raet1e, Raf1, Rai1, Rai14, Ralgapa2, Ralgds, Ramp1, Ramp2, Ranbp1, Rap1gap, Rapgef3,
Rapgef4, Rapgef6, Rapgefl1, Raph1, Rara, Rarg, Rars2, Rasa3, Rasa4, Rasal1, Rasgef1b, Rasgrp2, Rasgrp3, Rasgrp4, Rasl11b, Rasl12, Rasl2-9, Rassf2, Rassf3, Rassf7, Rassf8, Rbak, Rbbp4, Rbbp6, Rbbp8nl,
Rbfox2, Rbfox3, Rbks, Rbl1, Rbm14, Rbm19, Rbm25, Rbm26, Rbm28, Rbm39, Rbm43, Rbm47, Rbm4b, Rbm5, Rbms2, Rbmxl1, Rbp1, Rbp2, Rbp3, Rbp7, Rbpj, Rbpjl, Rc3h1, Rcan1, Rcbtb1,
Rcbtb2, Rcc1l, Rchy1, Rcn1, Rcn3, Rcor1, Rcor2, Rcor3, Rdh1, Rdh12, Rdh16f1, Rdm1, Rec8, Recql, Reg3a, Relch, Rell1, Reln, Rem2, Ren1, Rerg, Retreg2, Rexo1, Rexo4, Rexo5,
Rfc1, Rfc2, Rfc3, Rfc4, Rffl, Rfx1, Rfxank, Rgl1, Rgl2, Rgmb, Rgs10, Rgs12, Rgs17, Rgs18, Rgs19, Rgs20, Rgs3, Rgs6, Rgs8, Rgsl1, Rhbdd1, Rhbdd3, Rhbdf1, Rhbdl2, Rhbg,
Rhno1, Rho, Rhobtb1, Rhoc, Rhog, Rhoj, Rhot2, Rhox12, Rhpn2, Ric8a, Rida, Rilp, Rilpl2, Rimbp2, Rimkla, Rin1, Rin2, Rint1, Ripor1, Ripor2, Ripply2, Rita1, Rlf, Rln3, Rmdn1,
Rmnd1, Rmnd5b, Rnaseh2a, Rnaseh2b, Rnd2, Rnf10, Rnf103, Rnf112, Rnf114, Rnf121, Rnf123, Rnf135, Rnf138rt1, Rnf139, Rnf141, Rnf167, Rnf181, Rnf186, Rnf20, Rnf207, Rnf212, Rnf213, Rnf214, Rnf216, Rnf220,
Rnf224, Rnf24, Rnf38, Rnf39, Rnf4, Rnf41, Rnf43, Rnf44, Rnf8, Rnft2, Rnpep, Rnpepl1, Robo1, Robo3, Robo4, Rock1, Rock2, Romo1, Ror2, Rorc, Ros1, Rpap2, Rpgrip1l, Rph3al, Rpl10a,
Rpl11, Rpl12, Rpl13a, Rpl14, Rpl18a, Rpl19, Rpl21, Rpl22, Rpl24, Rpl26, Rpl27, Rpl29, Rpl3, Rpl30, Rpl31, Rpl34, Rpl36a, Rpl6, Rpl7l1, Rpl8, Rpl9, Rplp1, Rpn1, Rpp21, Rpp25,
Rpp25l, Rpp38, Rprd2, Rps13, Rps14, Rps15a, Rps16, Rps25, Rps27, Rps27l, Rps3, Rps6ka1, Rps6kb2, Rps6kl1, Rps8, Rps9, Rptn, Rptor, Rpusd4, Rrad, Rragc, Rrbp1, Rreb1, Rrm2, Rrm2b,
Rrn3, Rrp1b, Rrp36, Rrp8, Rrp9, Rsl1d1, Rslcan18, Rsph1, Rsph6a, Rspo1, Rspo3, Rsrc2, Rsrp1, Rsu1, Rtkn, Rubcn, Rufy3, Rundc3b, Runx1, Runx1t1, Runx2, Rusc2, Rusf1, Rwdd2b, Rxra,
Rxrb, Rxrg, Rxylt1, Rybp, Ryr3, S100a5, Saal1, Sac3d1, Sack1a, Sack1e, Safb, Safb2, Sag, Sall2, Sall4, Samd14, Samd15, Samd4, Samd8, Sanbr, Sap30l, Sapcd2, Sar1b, Sardh, Sarnp,
Sart1, Sart3, Satb1, Sbds, Sbf1, Sbno2, Scaf1, Scaf8, Scai, Scamp3, Scarb1, Scarf1, Sccpdh, Scd1, Scel, Scfd2, Scgb1c1, Schip1, Scly, Scmh1, Scml2, Scn10a, Scn8a, Scnn1a, Scp2,
Scube1, Scube2, Scyl1, Scyl3, Sdc4, Sdcbp2, Sdccag8, Sde2, Sdf2, Sdf4, Sdhaf2, Sdhc, Sdk2, Sdr9c7, Sec11a, Sec14l3, Sec14l4, Sec16a, Sec16b, Sec22a, Sec23b, Sec23ip, Sec24a, Sec24c, Sec31a,
Sec61a1, Sec61b, Sec61g, Secisbp2l, Sectm1a, Sel1l2, Selenof, Selenom, Selenoo, Selenop, Selp, Sem1, Sema3b, Sema3f, Sema3g, Sema4a, Sema4b, Sema5b, Sema6b, Senp3, Senp5, Sepsecs, Septin1, Septin14, Septin6,
Septin7, Septin9, Sergef, Serinc4, Serpina10, Serpina3c, Serpinb1c, Serpinb8, Serpinb9c, Serpinc1, Serpinh1, Sertad1, Sertad2, Sertad4, Sesn1, Sesn3, Set, Setd1a, Setd1b, Setd6, Setmar, Sez6, Sez6l, Sez6l2, Sf1,
Sf3a2, Sfi1, Sfmbt1, Sfn, Sfpq, Sfr1, Sfrp5, Sfswap, Sft2d2, Sfta2, Sftpb, Sfxn2, Sgce, Sgip1, Sgms1, Sgo2, Sgsm1, Sgsm3, Sh2b1, Sh2b3, Sh2d3c, Sh2d5, Sh2d6, Sh3bgr, Sh3bgrl3,
Sh3bp1, Sh3bp2, Sh3bp5, Sh3bp5l, Sh3d19, Sh3glb2, Sh3rf2, Shank1, Shank3, Sharpin, Shb, Shbg, Shc2, Shd, She, Shisa5, Shisa7, Shisa9, Shisal2b, Shkbp1, Shld1, Shoc2, Shroom1, Shroom3, Sidt2,
Sigirr, Siglec15, Siglech, Sik1, Sik3, Sin3a, Sin3b, Sipa1l3, Sir2l1, Sirpa, Sirt1, Sirt2, Sirt3, Sirt4, Sirt7, Siva1, Six1, Six3, Six5, Skap2, Ski, Skil, Skp2, Slain1, Slamf1,
Slamf8, Slbp, Slc10a3, Slc10a7, Slc11a2, Slc12a5, Slc12a6, Slc12a9, Slc13a5, Slc14a1, Slc15a1, Slc15a2, Slc15a5, Slc16a11, Slc16a13, Slc16a3, Slc16a7, Slc17a8, Slc17a9, Slc19a1, Slc1a2, Slc1a3, Slc1a5, Slc22a12, Slc22a15,
Slc22a20, Slc22a23, Slc22a3, Slc22a7, Slc23a1, Slc23a2, Slc24a2, Slc25a1, Slc25a11, Slc25a15, Slc25a16, Slc25a17, Slc25a20, Slc25a23, Slc25a25, Slc25a3, Slc25a33, Slc25a35, Slc25a39, Slc25a4, Slc25a42, Slc26a10, Slc26a11, Slc26a2, Slc26a6,
Slc26a9, Slc27a3, Slc27a4, Slc27a6, Slc29a1, Slc2a13, Slc2a3, Slc2a4, Slc2a5, Slc2a7, Slc2a9, Slc30a10, Slc30a2, Slc30a4, Slc30a7, Slc30a8, Slc31a2, Slc32a1, Slc34a3, Slc35a5, Slc35b3, Slc35d1, Slc35d3, Slc35e2, Slc35f3,
Slc35f6, Slc35g1, Slc35h1, Slc36a2, Slc36a4, Slc37a2, Slc37a3, Slc38a1, Slc38a12, Slc38a2, Slc38a3, Slc38a4, Slc38a7, Slc39a13, Slc39a14, Slc39a3, Slc39a6, Slc39a7, Slc39a8, Slc40a1, Slc41a2, Slc41a3, Slc43a2, Slc44a4, Slc45a3,
Slc45a4, Slc4a1, Slc4a2, Slc4a3, Slc4a8, Slc51b, Slc5a2, Slc5a6, Slc60a1, Slc66a1, Slc6a1, Slc6a11, Slc6a12, Slc6a16, Slc6a17, Slc6a2, Slc6a21, Slc6a7, Slc6a9, Slc72a1, Slc75a1, Slc7a1, Slc7a10, Slc7a15, Slc7a5,
Slc7a6, Slc7a7, Slc8a2, Slc8a3, Slc8b1, Slc9a9, Slco1a8, Slco1c1, Slco3a1, Slco5a1, Slfn14, Slk, Slmap, Slu7, Slx4, Slx9, Smad2, Smad3, Smad5, Smad6, Smad9, Smarca4, Smarca5, Smarcc1, Smarcc2,
Smarcd2, Smarcd3, Smarce1, Smc1a, Smg1, Smg7, Smim1, Smim13, Smim17, Smim24, Smim3, Smim30, Smim33, Smim7, Smpd4, Smpdl3b, Smtn, Smtnl1, Smurf1, Smurf2, Smyd3, Snapc2, Sned1, Snn, Snrk,
Snrnp27, Snrnp40, Snrpd1, Snrpd3, Snupn, Snx1, Snx12, Snx14, Snx15, Snx17, Snx20, Snx3, Snx32, Snx5, Snx8, Soat2, Socs2, Socs3, Socs5, Sod1, Sohlh2, Son, Sorcs2, Sort1, Sowaha,
Sowahd, Sox10, Sox12, Sox13, Sox15, Sox6, Sox8, Sp2, Sp7, Sp9, Spaca1, Spaca9, Spag1, Spag5, Spag7, Spag9, Spata1, Spata13, Spata20, Spata31d1e, Spata31e2, Spata7, Spatc1l, Spats1, Spdya,
Spdye4a, Spdye4b, Spef1l, Speg, Spem2, Spg11, Sphk1, Spi1, Spindoc, Spink4, Spint1, Spmip11, Spmip6, Spmip7, Spns2, Spon1, Sppl2a, Spred1, Spred2, Sprn, Spryd3, Spryd7, Spsb4, Spta1, Spty2d1,
Sqor, Sqstm1, Src, Srcap, Srebf1, Srf, Srgap2, Srgap3, Srl, Srm, Srpk1, Srpra, Srrm1, Srrm2, Srrm4, Srsf1, Srsf10, Srsf11, Srsf2, Srsf3, Srsf4, Srsf5, Srsf6, Srsf7, Srxn1,
Ssb, Ssbp3, Ssbp4, Ssc5d, Ssh1, Ssmem1, Sspo, Ssx2ip, St13, St14, St3gal4, St3gal6, St6gal1, St6galnac2, St6galnac3, St6galnac4, St7, St8sia4, Stab1, Stac3, Stag3, Stam, Stam2, Stap1, Stap2,
Stard10, Stard13, Stard3, Stard4, Stard5, Stard7, Stat3, Stat5a, Stat5b, Stau1, Stbd1, Stc1, Steap2, Stip1, Stk11, Stk11ip, Stk24, Stk25, Stk32b, Stk32c, Stk38, Stk40, Stkld1, Stmn1, Stmnd1,
Stoml2, Ston1, Ston2, Stox2, Stpg1, Stpg2, Stpg3, Stra6, Stra6l, Strc, Strn4, Stub1, Stx16, Stx18, Stx2, Stx8, Stxbp2, Stxbp3, Stxbp5, Stxbp5l, Styk1, Styxl1, Sucla2, Suclg1, Suds3,
Sugp1, Sugp2, Sulf1, Sulf2, Sult2b1, Sult4a1, Sult6b2, Sumf1, Sumo1, Sumo2, Sumo3, Suox, Supt3, Supt4a, Supt5, Surf4, Surf6, Susd1, Susd3, Susd4, Suv39h1, Svil, Svop, Svs5, Swi5,
Syce1l, Syce2, Syde2, Syk, Sympk, Syne2, Syne3, Syne4, Syngap1, Syngr2, Syngr4, Synj1, Synj2bp, Synpo, Synpo2l, Synpr, Syt11, Syt5, Syt7, Syt8, Syt9, Sytl1, Szt2, Tacc1, Tacc3,
Tacr2, Tacr3, Tacstd2, Tada3, Taf10, Taf11, Taf15, Taf1a, Taf1d, Taf3, Taf6l, Taf8, Taf9, Tafa4, Tagln, Tagln3, Tal1, Tamalin, Tamm41, Tanc1, Tango2, Taok3, Tap1, Tap2, Tarbp2,
Tardbp, Tarm1, Tars3, Tas2r41, Taz, Tbc1d1, Tbc1d10a, Tbc1d10b, Tbc1d10c, Tbc1d14, Tbc1d16, Tbc1d17, Tbc1d19, Tbc1d20, Tbc1d31, Tbc1d4, Tbc1d7, Tbc1d9b, Tbca, Tbcb, Tbcc, Tbcel, Tbck, Tbl3, Tbp,
Tbx18, Tbx20, Tbx3, Tbx4, Tbxas1, Tc2n, Tcaf1, Tcaf3, Tceanc, Tcerg1l, Tcf12, Tcf21, Tcf23, Tcf3, Tcf4, Tcf7l2, Tcim, Tcirg1, Tcn2, Tcof1, Tcp1, Tcp11l2, Tcte2, Tctn1, Tead2,
Tead3, Tecpr1, Tedc1, Tef, Tefm, Tek, Tekt2, Telo2, Tenm3, Tenm4, Tent4b, Tent5b, Terf2, Tex14, Tex22, Tex29, Tex30, Tex46, Tex48, Tex54, Tfap4, Tfcp2l1, Tfdp2, Tfeb, Tfpi,
Tfr2, Tfrc, Tg, Tgfb1, Tgfb2, Tgfbr2, Tgfbr3, Tgfbr3l, Tgfbrap1, Tgif1, Tgm5, Tgm6, Th, Tha1, Thap11, Thap4, Thbs3, Thop1, Thra, Thrap3, Thsd7b, Thumpd3, Thy1, Tial1, Tiam1,
Ticam2, Tifa, Tigar, Timeless, Timm10, Timm44, Tinagl1, Tirap, Tjp1, Tjp2, Tk1, Tkt, Tlcd1, Tlcd3a, Tlcd3b, Tle1, Tle2, Tle5, Tln1, Tlnrd1, Tlx3, Tm6sf1, Tm9sf1, Tm9sf2, Tmbim1,
Tmc3, Tmcc1, Tmcc2, Tmco1, Tmed2, Tmed8, Tmem100, Tmem101, Tmem109, Tmem114, Tmem116, Tmem119, Tmem120a, Tmem120b, Tmem123, Tmem129, Tmem130, Tmem132b, Tmem139, Tmem143, Tmem144, Tmem14a, Tmem150b, Tmem150c, Tmem151a,
Tmem151b, Tmem160, Tmem161a, Tmem163, Tmem167b, Tmem178b, Tmem179b, Tmem184a, Tmem184c, Tmem185b, Tmem186, Tmem191, Tmem196, Tmem198b, Tmem203, Tmem204, Tmem205, Tmem215, Tmem216, Tmem219, Tmem223, Tmem229a, Tmem229b, Tmem230, Tmem234,
Tmem239, Tmem240, Tmem242, Tmem243, Tmem258, Tmem259, Tmem267, Tmem271rt, Tmem33, Tmem35b, Tmem38a, Tmem39b, Tmem40, Tmem42, Tmem44, Tmem45a2, Tmem50b, Tmem51, Tmem52, Tmem59l, Tmem60, Tmem63a, Tmem63b, Tmem69, Tmem72,
Tmem79, Tmem80, Tmem86b, Tmem87a, Tmem91, Tmem92, Tmem94, Tmie, Tmigd3, Tmod1, Tmod3, Tmod4, Tmprss12, Tmprss3, Tmprss5, Tmtc1, Tmtc3, Tmub1, Tmub2, Tmx1, Tnfaip1, Tnfaip2, Tnfaip6, Tnfaip8, Tnfrsf13c,
Tnfrsf14, Tnfrsf17, Tnfrsf1a, Tnfrsf25, Tnfrsf9, Tnik, Tnk2, Tnks, Tnnc1, Tnni2, Tnnt2, Tnnt3, Tnpo1, Tnrc18, Tnrc6c, Tns1, Tns4, Tob1, Tob2, Togaram2, Tomm5, Tomm7, Tomm70a, Top1, Top2a,
Top3b, Topors, Tor1aip1, Tor1aip2, Tox3, Tox4, Tpbgl, Tpd52l2, Tph2, Tpi1, Tpm1, Tpm2, Tpm3, Tpmt, Tpp2, Tpra1, Tpsab1, Tra2b, Trabd, Trabd2b, Traf1, Traf5, Traf7, Trafd1, Traj15,
Traj23, Tram2, Trank1, Trappc14, Trappc2b, Trappc8, Trav13-1, Trav13-2, Trav18, Trav5-1, Trbj2-1, Trbj2-2, Trbj2-3, Trdv5, Trem1, Treml4, Trf, Trh, Trib1, Trib3, Trim10, Trim11, Trim16, Trim17, Trim2,
Trim26, Trim36, Trim39, Trim44, Trim46, Trim47, Trim50, Trim63, Trim80, Trio, Triobp, Trip12, Trip4, Trir, Trmt1, Trmt10a, Trmt112, Trmt2a, Trmt44, Trmt6, Trmu, Trnau1ap, Trnp1, Trp53i11, Trp53i13,
Trp53rkb, Trpa1, Trpc3, Trpc4ap, Trpc7, Trpm1, Trpm2, Trpm8, Trps1, Trpv1, Trpv3, Trpv4, Trrap, Trub1, Trub2, Tsc1, Tsc22d2, Tsc22d4, Tsen2, Tsen34, Tsg101, Tshr, Tshz1, Tsku, Tspan18,
Tspan32, Tspan5, Tspan9, Tspear, Tspo2, Tspoap1, Ttbk2, Ttc13, Ttc14, Ttc16, Ttc17, Ttc23, Ttc23l, Ttc28, Ttc29, Ttc3, Ttc38, Ttc39a, Ttc39b, Ttc39d, Ttc4, Ttc41, Ttc7, Ttf1, Ttk,
Ttll11, Ttll4, Ttll9, Ttn, Ttyh1, Tuba1c, Tuba3a, Tuba8, Tubb6, Tubg1, Tubgcp6, Tufm, Tulp1, Tut7, Tvp23a, Txlna, Txndc17, Txndc9, Tyro3, Tysnd1, Tyw1, U2af1, U2af1l4, U90926, Uap1l1,
Uba7, Ubald1, Ubap2, Ubb, Ube2b, Ube2f, Ube2i, Ube2l3, Ube2l6, Ube2o, Ube2q1, Ube2t, Ube4a, Ube4b, Ubfd1, Ubiad1, Ubl5, Ubl7, Ubqln4, Ubr4, Ubtd1, Ubxn11, Ubxn6, Uck2, Uckl1,
Ucp3, Ufc1, Ufsp1, Ugcg, Ugdh, Uggt1, Ugt2b34, Ugt3a1, Uhrf1, Uhrf2, Ulk3, Ulk4, Umodl1, Unc13a, Unc13b, Unc13d, Unc45a, Unc5a, Unc5b, Unc5c, Unc5cl, Unk, Unkl, Upf3a, Upk3bl,
Upp2, Uqcc3, Uqcc4, Uqcr11, Uqcrc2, Urah, Urm1, Urod, Uros, Usb1, Use1, Usf1, Ush1g, Ush2a, Usp10, Usp18, Usp19, Usp20, Usp21, Usp22, Usp3, Usp30, Usp33, Usp34, Usp37,
Usp4, Usp40, Usp42, Usp48, Usp49, Usp5, Usp54, Usp6nl, Usp9x, Uspl1, Utp14a, Utp25, Utp3, Utp6, Uvssa, V1ra8, Vamp1, Vamp4, Vamp5, Vamp8, Vangl1, Vangl2, Vars1, Vars2, Vash1,
Vav1, Vav2, Vav3, Vax1, Vax2, Vcf1, Vcf2, Vdac1, Vdac2, Vdac3, Vegfb, Vezt, Vgll4, Vhl, Vill, Vipr1, Vkorc1, Vma12, Vmac, Vmn1r181, Vmn1r58, Vmn2r112, Vmn2r7, Vmp1, Vnn1,
Vopp1, Vpreb3, Vps26b, Vps28, Vps35, Vps35l, Vps37b, Vps37d, Vps39, Vps45, Vps51, Vps52, Vps53, Vps8, Vps9d1, Vrk1, Vrtn, Vsir, Vstm2b, Vti1a, Vti1b, Vwa5b1, Vwc2, Vwf, Wap,
Wars1, Wasf1, Wasf2, Wasf3, Washc3, Wbp11, Wbp1l, Wbp2, Wdfy4, Wdpcp, Wdr1, Wdr11, Wdr31, Wdr36, Wdr37, Wdr38, Wdr4, Wdr54, Wdr5b, Wdr62, Wdr7, Wdr75, Wdr81, Wdr86, Wdr89,
Wdr90, Wdr93, Wdsub1, Wfdc17, Wfdc3, Wfikkn1, Wfikkn2, Wfs1, Whrn, Wif1, Wipf2, Wiz, Wls, Wnk1, Wnk2, Wnk4, Wnt10b, Wnt11, Wnt3, Wnt5b, Wnt7b, Wnt9a, Wrap53, Wsb2, Wscd2,
Wtap, Wwox, Wwp2, Xaf1, Xbp1, Xirp1, Xkr6, Xkr8, Xndc1, Xpnpep1, Xpnpep2, Xpnpep3, Xpo1, Xpo5, Xpo6, Xrcc4, Xrcc6, Xrn2, Xxylt1, Xylt1, Xylt2, Yars1, Yars2, Ybx1, Ydjc,
Yipf3, Yjefn3, Ykt6, Yme1l1, Yod1, Yrdc, Ywhab, Ywhag, Ywhah, Ywhaq, Zan, Zbed4, Zbtb12, Zbtb14, Zbtb17, Zbtb18, Zbtb38, Zbtb39, Zbtb40, Zbtb44, Zbtb48, Zbtb49, Zbtb6, Zbtb8os, Zbtb9,
Zc3h10, Zc3h11d, Zc3h12d, Zc3h18, Zc3h6, Zc3h7a, Zc3hav1, Zc3hav1l, Zcchc10, Zcchc14, Zcchc2, Zcchc4, Zcwpw1, Zdbf2, Zdhhc12, Zdhhc18, Zdhhc19, Zdhhc22, Zdhhc3, Zdhhc5, Zdhhc8, Zeb1, Zfand3, Zfas1, Zfp1006,
Zfp101, Zfp110, Zfp111, Zfp12, Zfp13, Zfp148, Zfp185, Zfp207, Zfp213, Zfp217, Zfp219, Zfp236, Zfp239, Zfp260, Zfp276, Zfp280b, Zfp280d, Zfp281, Zfp30, Zfp317, Zfp319, Zfp334, Zfp341, Zfp354c, Zfp36l1,
Zfp36l2, Zfp385b, Zfp385c, Zfp386, Zfp41, Zfp423, Zfp444, Zfp446, Zfp451, Zfp458, Zfp51, Zfp512b, Zfp516, Zfp518b, Zfp532, Zfp536, Zfp54, Zfp560, Zfp563, Zfp568, Zfp579, Zfp58, Zfp592, Zfp593, Zfp60,
Zfp606, Zfp607a, Zfp608, Zfp61, Zfp62, Zfp639, Zfp64, Zfp644, Zfp65, Zfp652, Zfp655, Zfp663, Zfp664, Zfp672, Zfp687, Zfp689, Zfp69, Zfp691, Zfp707, Zfp712, Zfp740, Zfp758, Zfp775, Zfp777, Zfp788,
Zfp791, Zfp804b, Zfp809, Zfp819, Zfp82, Zfp827, Zfp866, Zfp867, Zfp874a, Zfp932, Zfp935, Zfp941, Zfp944, Zfp948, Zfp950, Zfp974, Zfp984, Zfp985, Zfp988, Zfpl1, Zfr2, Zfyve27, Zgpat, Zhx3, Zic3,
Zic4, Zic5, Zkscan4, Zkscan5, Zmat4, Zmiz1, Zmiz2, Zmym3, Zmym6, Zmynd12, Zmynd15, Zmynd8, Znfx1, Zpr1, Zrsr2-ps1, Zscan2, Zscan22, Zswim2, Zswim3, Zswim4, Zxdc, Zyx, Zzef1
